transducin-mediated opsin signaling pathway
Xenopus laevis, Gene Ontology annotations

A G protein-coupled receptor signaling pathway that starts with an opsin molecule being activated by a photon. Opsins include rhodopsin and others visual receptors bind heterotrimeric transducin G proteins upon activation. Activated transducin alpha-subunit activates cGMP phosphodiesterase, which breaks down cGMP. The decrease in cGMP concentration leads to closure of cGMP-gated (CNG) channels, blockage of Na+ influx, and hyperpolarization of photoreceptor plasma membrane, leading to transmission of signal through synapses. The signal is terminated by phosphorylation of the C-terminal tail of rhodopsin by rhodopsin kinase to allow arrestin to bind and block G protein binding. Typical examples are rhabdomeric photoreceptors in the eyes of deuterostomes.

Identifier: GO:0141190
Synonyms: cGMP-mediated opsin signaling pathway; ciliary opsin-mediated signaling pathway; cyclic-GMP-mediated opsin signaling pathway; cyclic-nucleotide-mediated opsin signaling pathway; Gt-mediated opsin signaling pathway
Parent terms: is a G protein-coupled opsin signaling pathway
Aspect: biological process
Evidence codes: ISS sequence or structural similarity

Genes annotated directly (2):
- gnat1.L (guanine nucleotide binding protein (G protein), alpha transducing activity polypeptide 1 L homeolog): acts upstream of or within, ISS
- rho.2.L (rhodopsin, gene 2 L homeolog): acts upstream of or within, ISS
